Transcription factor: MLLT1 (MLLT1 super elongation complex subunit) (part 1 of 3)
Species: Homo sapiens
Database: TFLink, small- and large-scale evidence

Targets (10418):
FHAD1, UBALD2, PUF60, ZNF436, SRP68, PAICS, TMEM167A, PRIM2, LIN7B, ACTG2, CEBPZ, MLLT6, CHSY1, JOSD1, EEA1, PEBP4, CHEK2, FANCG, IVNS1ABP, RUMY1, NDC80, STEAP4, ECSIT, DHRS3, ZSCAN32,
SH2D2A, ZNF717, PYM1, PDXDC1, MDGA1, LARS1, SLC4A11, FDXR, TSFM, RGS14, ABCB10, ATP2A2, ZNF251, TRAF1, AUNIP, IRF6, SETD2, KIFC2, GATA3, NT5C2, PSMB2, ACACB, OPN3, CCDC78, CARD6,
GATM, LMAN2, DYRK1A, MTMR2, SLC16A5, RANBP2, ZNF256, POLR2J, SRF, PSIP1, TBC1D14, PIK3R1, HOXB4, EEFSEC, HNRNPAB, AHI1, FTL, ZNF224, SLC25A11, PIAS1, DUT, NDRG3, METTL4, ELF1, PPP2R1B,
SCAF11, DNAJC8, FNBP1, KLHL21, ARHGEF7, ZNF740, C19orf81, EPS8, COX16, GALNT5, SH3GLB2, ABCF3, DDX17, SPIN2B, RSL1D1, PSMB7, VAMP8, NFATC2IP, EHBP1L1, DRAM1, GFY, SLC41A2, TSG101, ELAVL1, BPNT2,
CUL1, YJU2B, SNRPA, YY1, GNA11, NCBP2, RRP8, TMEM14C, KLHL28, MECOM, PRUNE1, DHPS, KIF11, USP13, HSPB2, IZUMO1, CBX4, ECPAS, PARP8, PDCD1, FASTKD4, SUGCT, RER1, CGB7, MYL5,
CAAP1, C4orf36, KDM2A, SMAD6, GPR21, SLC7A7, MPZL1, RNF135, CRTAP, PSMB10, ZNRD2, STXBP2, VPS4A, FRMD3, RIC1, DCAF8, RCC1, TIGD5, SETX, C15orf61, ZPBP2, LAPTM5, CTDSP2, RCE1, CUL4A,
B4GALT5, DISP2, CDC34, FAM111A, DNAAF3, UBE2K, LMO2, RAB8A, SNRNP70, SNX6, REEP5, NRG1, FLVCR1, MMUT, POLR1D, OIP5, ZNF547, TMEM18, MYCL, RNF144A, HEXIM1, PEX13, STX16-NPEPL1, MUL1, AREL1,
PHYH, GMPPA, COQ10B, NLRX1, SLC6A19, ANKRD53, AGAP1, XPO6, MPHOSPH6, PGBD2, REEP3, DENND5A, VAMP3, PDHX, PATL1, MS4A1, OSBP2, UBE2E1, SOX13, PRKD3, POLR3A, ANP32E, STMN3, LAMTOR5, NGLY1,
SLC27A3, STAT6, RENBP, ITGAV, ADISSP, POLG2, GPN3, TNFSF10, TSPAN16, WDR48, ADCK5, ASB3, SLC26A8, ETFDH, MVD, IDH3G, DPM1, ZFP36, SEMA6C, ING3, CCDC74B, FAM76A, SLC38A10, INSYN2B, PGRMC2,
KBTBD4, CLPX, BLMH, UPP1, TRIM36, CABLES2, RUNX1T1, MZB1, NUTF2, DVL1, ZBTB2, TMEM9, MRPS7, DVL3, TRIM11, ALDH9A1, EZR, MYL11, DHFR, OLFM3, MAZ, ARHGAP28, MTMR7, SYS1-DBNDD2, DOK7,
SPTBN2, RNASEL, GALK1, ARPC2, POLB, CEP57L1, PPP1R13L, CCDC169, GNB5, PRKD2, BRF2, ESS2, EPSTI1, PLEKHO2, FIBCD1, PNOC, CHURC1, PLA2G12A, ZNF14, SPATS2L, ZFR, PPID, TLE5, ATXN2, SETD1B,
PIWIL4, NHP2, LAMC1, CDK13, NCDN, SLC7A6OS, MYH10, KRTDAP, GDF9, REEP1, NEUROG2, HTRA2, MUC20, CACNA1D, SDHAF2, DYNC2I2, N4BP3, SH3YL1, DTX3L, TXNDC17, PTGES3, ING5, NDFIP2, ZNF662, KCTD15,
DSTN, DEPDC1B, RPS9, FBXO24, EEIG2, LYRM2, KATNAL2, ARMC6, ZC3H12A, ZNF274, ABCC4, PAOX, PNO1, NAA38, PACSIN3, LIMS1, PPP1R3F, NCOR1, P4HB, WDR6, PPRC1, WBP11, CSNK1E, APBA3, SAP30L,
UQCC6, PIP4P1, SERPINI1, RPGR, SRI, PRMT2, RBBP8NL, SEPTIN1, TRIML2, CLECL1, TRNAU1AP, SERTAD1, UBXN8, RUNX2, CEP55, GATA2, VRTN, GJD3, ECD, PLAC1, FGD1, NDUFAF8, SEMA3C, CCND2, COTL1,
TMEM170A, COQ8A, GNB1L, GPR35, GARS1, BRWD1, JMJD4, AGO4, LPL, KDM7A, SNTB1, DNAJC1, PIP5K1B, CHI3L2, NUDCD3, FAM227A, SLC2A6, CITED1, EDEM2, DAB1, SFPQ, STC2, SEC61A2, ZMYM5, ZNF341,
OLR1, KMT2E, MFSD2B, EFEMP2, SSMEM1, EPB41L5, ZNF500, BCAP29, GBF1, NMUR1, BCAT2, KIF14, MAGI3, ASMTL, NT5C, GAS7, DCAF1, XPNPEP3, AVPR1B, PRPSAP1, CFAP97D2, SF3B3, TSR2, OTOP2, CMPK2,
BRD3, SELENOT, PRPF38A, GOT2, JPT2, PTPN11, PUS1, TRAM1, MARCHF9, SHFL, MBIP, ZNF653, SRGAP2, PRCP, CCHCR1, CDK6, MT-CO2, PRICKLE4, CAV1, ZIC2, CCS, GLTPD2, EPS15L1, CNBP, ZNF706,
GPR155, SLC25A44, ROM1, TAF15, CYP2E1, NPEPPS, IFITM3, ZBBX, MRPS18C, VRK2, EIF4G1, TBCK, ILF3, CXXC1, DRC9, TPM1, EPHB4, EIF3K, PDSS2, ZCCHC7, RUBCN, SC5D, CERT1, ABR, B4GALT6,
CSRP1, FBXW2, GID8, BNIP3, BPTF, MARCHF5, MSANTD3, CD22, C1GALT1, HEPH, LRRC59, ABHD13, PPFIA3, ZSCAN31, HSD17B7, PARP12, ANKRD13D, NAA30, METTL1, KLF10, SET, LUC7L2, SIAH2, MAGT1, MAP2K2,
GPR146, DDX3X, ASF1A, GTF2H1, SYK, CIDEB, CEP104, PSMD8, TFDP2, SMDT1, TGFBR1, EFCAB7, TRAPPC12, ZNF280D, ZNF721, NAPG, SLC71A1, UCHL5, GVQW3, SCG5, EIF2B3, SH3BP2, EYA1, NAGS, SLC7A6,
PXYLP1, RPS6KA4, ANTXRL, PACSIN2, ZNF460, ALOX12, ACP2, CKS1B, ZNF451, MTERF3, ABI3, EIF4G2, MYRF, DEDD, NPTX1, PEX11B, TNFAIP8, ZMYM1, NAPA, MRPS9, FAM120C, ZFP28, COX4I1, RABEP1, ACTG1,
TRIM3, NALF1, GRWD1, PURA, ASB10, TRMO, FNDC3B, CFAP410, CNTROB, KCNK5, EPN1, COG4, SUGP1, NDC1, ATG101, FAF1, GPR78, TRAPPC6A, MCFD2, ATG4B, INO80D, ANO10, DXO, SDS, GTF2F2,
AP5M1, ANTKMT, SH2B2, ICMT, ZNF518A, MC1R, VCPIP1, RFFL, DNAL1, C1orf53, MCCC2, TRMT9B, CD99L2, ZNF30, IKZF2, EHD1, USP10, NOM1, BLTP1, YWHAG, BAG6, HEBP1, ANKRD28, USP39, REXO4,
AFTPH, ADAM15, AXL, HSPA5, HECTD2, DOP1B, POLH, ALDH16A1, ELAPOR2, RFXANK, DHX8, ZZEF1, GALC, TSPAN1, INAFM2, POPDC3, PRRC2A, TUBGCP4, PABPC1, NDUFS2, ZFP90, WDFY3, CKLF, WEE1, MBTPS2,
FAM20B, ZMYND8, FAHD1, GGCX, VTA1, BRMS1L, SRCAP, LRRC46, CDC42, MBOAT7, AKT3, PLEKHA4, ABAT, UQCC1, SRPK1, TMEM192, ATG2B, DENND2B, RFT1, SLC45A3, SNRNP200, CPNE4, FAM229B, HDAC5, C1orf122,
SDC3, PPM1K, SRPRA, EIF4E1B, MED22, NDUFC2-KCTD14, SSH2, ATP13A3, PPP2CA, KCNN1, GRIN2D, ZYX, WNK4, TEAD2, KMT5B, LAT, DCAF6, TNFRSF11A, SELENOW, ZNF678, DENND1A, ESCO1, ASF1B, SALL2, MAML1,
FIP1L1, MLLT11, TTC33, RNF182, SLC29A4, MANBAL, TRAF3IP2, CYP26A1, ZFAND2B, DYNLL1, PITPNM1, INO80C, RRP15, EIF2S2, KBTBD2, SLC43A2, TSLIG3C, NPM3, B3GALT2, MS4A6A, FGFR4, CCDC144A, METTL21A, TMEM247, CDC45,
FBXL17, FAM168B, TUBA1B, KLK13, PHYHIPL, PLK3, ADRM1, ZMAT3, SLC5A6, CDNF, GPS2, SH3KBP1, KMT2D, FOXO3, NME3, PXN, EPHB1, RASGRP4, LRRFIP2, GUCY1A1, CYFIP2, SNAPC3, NOXA1, TDG, SPTAN1,
ARL2-SNX15, TIMM9, RBX1, TMEM169, BAP1, GCNT1, TRIM69, DNMT3B, DCHS1, CERS2, APOL1, MALSU1, TRIM72, PRDM4, PTPN6, UBE2E3, WDPCP, SIVA1, GSKIP, PSMD2, POLR2D, MTLN, STOM, EID1, MTSS2,
RNPS1, MAP4K5, CD47, RHOG, SEC13, HOXA1, PHOSPHO2, TAMM41, SUZ12, PECAM1, ZCRB1, GP1BB, NEURL3, FOXD3, NONO, MATN2, SS18L1, TOX, TAF7, ATP5MC1, ATP8B4, PSMA1, ZBED5, GSTT4, TSC1,
BMERB1, HINT1, GSPT1, ATRN, ATXN7L3B, KIAA0930, PLEKHG4B, GALT, NFIA, RPN1, ACVR1, PCGF2, C18orf21, CDCA8, SESN3, F3, ZSCAN9, RPA2, ZDHHC6, DOCK2, NUP188, STARD10, WFDC3, BECN1, CDHR2,
ATP5F1D, UHRF1, CMTM7, ZNF878, ATXN7L1, C15orf40, ATP2B1, CWF19L2, SEMA6A, SNAPIN, GOLM2, SDCBP2, MITD1, CYB5R4, METTL6, SECTM1, CAPN2, ZNF93, SOD1, ZNF555, LIMD1, SCGB1A1, MATCAP1, MIA2, ENO1,
PLXND1, RPS28, MGST2, UFC1, FBXO42, MTMR4, LEKR1, MRPL53, ATG10, NAGA, CTNNBIP1, NOP14, BRAP, SRSF11, ZCCHC4, AP2M1, ARRDC4, WDR87, SLC17A5, ZNF692, TFE3, ITPRID2, HBQ1, KAT6A, SSH1,
ZNF843, PARN, CRK, ZNF33B, CERS5, NUP133, CEP192, CCT6B, PIGN, MED18, MT2A, CLGN, TMEM167B, ALG10, ABCA3, VPS36, USP17L23, GTF3A, TAF4B, HAUS8, ST3GAL6, BEND3, RASA3, CNPY2, SGO1,
TRIM47, USHBP1, SNRPC, AKAP13, LIN9, PCBP1, TTC38, E2F1, GRAP2, FEN1, GTF3C3, PBLD, CHMP5, SEMA4G, R3HCC1, HPGD, VPS33B, MAD2L2, MSANTD4, STX18, SP2, NSUN5, NEIL2, FAM187A, PLXNA2,
HDAC2, RANBP1, KLHL15, SLC27A1, MYG1, YLPM1, STYXL1, APBB1, HMGB2, STX3, SSNA1, MTMR14, STYK1, MAPKAPK5, ANTXR1, HNRNPLL, SEC63, TMEM68, CLEC4G, SETD5, MAP3K14, KDSR, ARSA, SLC39A9, TLN1,
UFD1, BZW2, SLC2A4RG, EFR3A, AP3D1, PCF11, NSMCE4A, DNAAF5, MDN1, INTS2, EP300, PHYKPL, USP9X, LRRC28, AKT2, NDUFA5, MAP3K10, SLC40A1, ATP5MC2, OTUD7A, FICD, ZNF346, RGS10, SYTL1, GALNT7,
ACTN2, SUPT7L, AZIN1, ELOVL2, ZDHHC4, TMED8, TAFA2, EIF4A3, FGF22, VKORC1L1, CLCC1, RTRAF, GPCPD1, RPL27A, MTA3, CDK14, FAM241A, PROK2, LSM5, CNOT2, NR1H2, LRRC24, ZFAND3, CEP43, KLHDC1,
TM2D1, SPA17, GP6, PSMC3, INSRR, CTSA, CDCA4, PLCD3, B3GALT4, ZNF780B, RHBDL3, WAPL, PCSK5, TYK2, MRPL50, SNTB2, POPDC1, WNT2B, ACTN1, GNAS, NEU4, RPS10, RAB2A, AGO2, RIT1,
CHD4, ADSS2, AP3S1, MARVELD1, TTC6, HPS1, FUOM, SLC22A4, HBP1, KLF13, MEX3B, DUSP5, GAS6, FAM81A, ATXN10, C1orf35, TFAP4, CRTC3, GIT2, OTULIN, CRBN, TRIM46, AMPD3, SERPINB6, TRUB1,
ZFHX2, BCAT1, IFNAR2, FAM133B, GTF2E1, TMEM242, LAMC2, RAP2B, BTG1, TRMT1, ADAM28, MMACHC, NAGK, JHY, LRRC8A, ALG1, ARF3, PPHLN1, EMG1, NIT1, ETFB, LIAT1, ZER1, IGLV3-16, NUDT16L1,
NR2F6, SAMD4A, RASGRF1, AFF1, TUT7, CLASP2, TBC1D16, BATF3, SLC25A22, ARID3C, CDIN1, MOSPD1, FAM204A, GGNBP2, FASN, LMBR1, MAML3, METRNL, NSD2, PRPF3, RFC1, RPS21, C19orf53, ETV1, GOLGA8M,
TMEM50A, VPS16, RPL23A, PLAG1, MYO9B, EEF1E1, VPS37C, TOMM5, TLCD3A, TMEM181, CPS1, ESPL1, IPO13, PIDD1, HSCB, BTBD19, ZCCHC10, FUBP1, PAIP2, ZNF296, TATDN3, MAPK11, RAB32, DIO1, WDR41,
CLTA, DHRSX, GALNS, LANCL2, RABGAP1L, ADAMTS14, DMAC2L, ANAPC13, VGLL4, XPOT, KDELR2, ARF6, RBM26, UQCRQ, ATP1B2, UNC13B, PDXP, LARP7, TMEM260, KCTD9, AP4S1, BRD9, TMUB1, CTNNB1, CHD1,
HNRNPDL, BMP1, HJURP, ZNF709, CNP, APRT, DENND2D, PPIL6, ZNF584, NCAPG, ZNF23, DPCD, VILL, RNF113A, EIF3I, PIK3CG, NIPSNAP3A, GATC, ZNF394, VAMP2, TFIP11, HES1, IQCH, RGS1, ICA1,
RBBP7, SLC26A3, WIPF1, AUTS2, MCAM, HPS5, WDR33, HDDC3, LRRC14, MRPS33, FZR1, VCL, TRIM4, TMEM116, SEC23A, RGPD3, KCNN2, GPLD1, ITGAE, PHF19, METTL23, WIPF2, FCHSD2, LMNB1, RIMOC1,
SDSL, NUP155, YME1L1, CORO1C, NKX3-1, NFATC4, EIF2S3, MSTO1, LTBP3, B9D1, RHPN1, ZNF830, SLC9A6, CYB561D2, PDK3, RXRB, HDAC10, ABCB4, VPS13D, LOC645967, VPS52, VPS26B, DMTF1, DNAH2, GOPC,
JMJD8, C19orf25, PAQR9, PKIB, KAT14, CCDC144NL, IQSEC1, NUDT8, COMMD10, SLC25A36, CD276, BTF3L4, RAP1GAP, G6PC3, CLCN7, HIGD2A, MAT2B, PSMD4, DNAJC21, SIKE1, ITPKC, MSH2, SMG1, STK26, HSF2,
PER1, EPHB6, BZW1, GHITM, METRN, ADCK2, IFNGR1, ARL5B, CDCA2, BPGM, EEF1AKMT2, CD58, SEC62, ST7, VCP, OARD1, SVBP, IFT46, TMEM131, SETD1A, SLC38A1, CENPL, DPP8, NKPD1, TRDMT1,
GYS1, SPAG7, ATAD3A, GSDMD, GRIPAP1, SRP72, TSPAN5, PBX3, TMEM87A, NXPE3, HIP1, GPAM, NOSIP, RAB5IF, ECHS1, C12orf57, EMID1, LRR1, CDH22, MFN2, FLNA, TMSB10, YAP1, SEC23IP, FBXO30,
PSMD5, SFT2D3, ATP5F1B, ABCA2, RASA1, SNX19, GPR160, RASAL2, UBE4B, SNX29, SF3B1, RHCE, CYB561D1, CCDC63, BSG, LIG4, KCNH2, PWWP3A, ATF7-NPFF, IMMP1L, RCSD1, LAS1L, SLC35H1, SLC16A13, DUS1L,
FAM124B, RNGTT, RNF185, TNFRSF21, PLK2, ARMCX3, CHCHD5, TMEM268, TST, MIDEAS, RPL7A, STOML2, SLCO2B1, IRX5, PI4K2B, PIAS4, RNF130, ENDOD1, TMEM231, VAV2, SUCO, ATP6V1G1, WDR35, TRIP6, MAPK9,
CCDC92, FOSL1, PDE7A, TM4SF19, PRRC2C, CDKN1B, CCZ1B, LDAF1, ANKMY1, UBTD2, TBX3, ANGPTL2, C19orf85, SMAD4, CCSER2, ALG2, P2RX5, VCF1, ETS2, CRYGS, UBR1, RNPEPL1, PCSK7, CBLN3, GLOD5,
LMAN1, RMDN1, INTS7, LHFPL2, PPP2R2D, ANTXR2, AHCYL2, SAMD11, BOP1, SMARCA2, TENT5A, GLT8D2, CSK, PARPBP, LRPPRC, TEC, EIF1B, ANGPTL4, EIF3E, HPS3, RAD23B, RBP5, ECHDC2, PSMA3, PMPCA,
E2F6, SUDS3, MVK, HAAO, CNOT3, PRPF6, EHMT2, STAT1, ERI3, ZNF776, SLC26A2, HDAC7, SLC8A2, ZSCAN30, TMEM150B, CAMKMT, STPG1, PFDN1, FKBP9, PRELID3B, PLCL1, ANKRD36B, LHX2, RAD54B, DPH5,
CD37, PANX1, ATP8A2, IGLV2-33, RABIF, VWA8, WDR53, CNR1, SYCE1L, CLP1, NACA, CLCN5, SAXO5, CARD9, CSMD3, ANKRD11, COQ5, SGSM3, ERG28, ACSL3, FAM186B, DLX2, MAP3K7CL, GRAMD1C, CYCS,
CCDC18, SMAD9, MRPL47, MYL3, CBX2, VIPR2, HEMGN, SMAD7, ELAC2, AKAP10, P4HA1, NF2, IFI27L1, ZHX2, SETD3, RIBC1, ISG20L2, NDUFAF2, DNTTIP1, TM9SF1, USP40, CDK20, PTGFRN, TGIF1, TENM4,
TAF1A, TMEM91, TLK2, RAD54L2, LDLRAD1, GOLGB1, PIK3C2B, CRYL1, TAF11, CLPS, PURG, SETD4, MSMO1, MEF2A, HSD17B11, ZBTB22, TSPYL1, TP73, ENOPH1, HACL2, AKIRIN2, SP8, ZNF511, EZH2, TMPRSS11F,
PHRF1, SPDL1, MLLT3, TSGA10, ST3GAL3, ARHGEF18, KAZN, NET1, PYROXD2, NAAA, KDM6B, PLCB2, ODR4, ZRANB3, FAM32A, PSMF1, SLC29A1, AHCY, FIBP, ORAI1, TRIB3, EAPP, PPP2R5D, MARF1, PLXNA3,
PEX1, CASKIN2, NARF, DUSP14, MT-CO3, UQCC4, RPS7, MYD88, TTC21A, CUL2, ENDOG, KRTAP10-5, CKAP5, RAP2A, ADAMTSL4, UPF3A, PIM3, CFL1, SCRN3, SLC16A14, TMEM135, ID2, RPS20, IREB2, RAPGEF6,
DYNLRB1, RPGRIP1L, C10orf71, DLL3, PIP5KL1, PITPNA, ST20, PRSS8, MOV10L1, FBH1, CACNA1S, KRR1, VPS33A, AEN, EME1, ELOVL7, IKZF4, CRYBB1, ZMYM4, NECAB3, TICAM1, IGHMBP2, MYO18B, DRD5, RHEB,
SUPT3H, RELL1, SRGAP3, PTX3, TPT1, GLA, FGFR1, SKIC3, CT62, TCF25, MYBL2, RNASEK-C17orf49, BRCA1, CENPT, ERMP1, ECE2, UBE2A, OCEL1, TRMT61B, FFAR2, SLFN13, MRGPRE, DNAAF8, GLT8D1, C6orf52,
FBXL3, CLOCK, MIF4GD, AIMP1, ERLEC1, HNRNPM, ITGAL, TPK1, BORA, ZNF230, CASP7, LEMD2, PNMT, C1orf21, CPM, NAGLU, C3orf38, TUBB6, PAFAH1B1, FAM184A, IQUB, NBR1, VIM, RECQL5, ANAPC7,
BAG1, MNAT1, SNRNP35, XPO4, NEK2, CD9, ZEB2, DOCK11, PTPN23, DTD1, TMA16, ABCA7, TXNDC15, PET117, AP3M1, FAABTP, CFAP298-TCP10L, ABCD1, USP3, ZNF684, TPI1, FRYL, TULP1, KIAA0825, PPP2R1A,
THAP5, SLC35B4, ZNF579, ERCC6, DEGS2, ZC3HAV1, GLB1, PPP3CC, MRPL28, RAN, GFOD2, PPP1R3G, IGLV3-32, COX6B1, USP5, COX20, SCP2, HYI, RTF2, NBPF19, FAM135A, RSL24D1, NAA50, DDX27, SMIM26,
IBA57, RNPC3, KCTD19, UBE3B, ABCF1, TMED4, MAF1, RPS6KB2, ADAMTS9, COMMD5, RITA1, CDC42EP3, DGKQ, RAE1, ZKSCAN4, TBC1D9, MOB3C, C1QL1, ERN1, PTPRN2, TM9SF3, SLC66A3, STUB1, SLC30A2, MRTO4,
CDON, DRG2, KIF20B, DRC3, GSTA4, ANKRD10, TNFRSF12A, AK1, ERMARD, PCED1B, MBNL1, HSPB1, BCLAF1, GOLGA5, UBL5, THAP8, TOGARAM1, MROH6, S100A2, HEATR6, SCAND1, DOCK8-AS1, CNBD2, UPF2, NDUFA11,
CA13, ADCY1, JPT1, CMIP, MAGEB2, KMT2C, EIPR1, USF3, ELP4, UBA1, GSTO2, DDX19B, NAIF1, FAM174B, KCNG1, UST, THAP11, MTAP, VEGFA, USO1, ANKRD37, MSL2, TMEM87B, H2BC12, ZNF205,
ZBTB10, TMEM154, LIG3, NXT2, AKT1, CARS1, C4orf46, ANKRD12, SNRPE, MSH4, DELE1, POLD1, NUDC, PPP1R12A, NBPF14, LST1, ENG, TYROBP, NLRC5, ZDHHC17, ODAD4, ANAPC4, IGFBP2, RSPRY1, DDX5,
N4BP1, FANCC, CSNK1G2, VAV3, TSNAXIP1, ESF1, RHOC, NEMP1, SUOX, SEC23B, ARHGAP4, NUS1, CD300LF, OTUB1, CHRNB1, ANAPC5, ISOC1, CAPNS1, WDR13, HACD3, HMMR, SPSB2, ATP9A, TACC1, ASH2L,
STAT3, FBLN5, PSRC1, EEF1B2, NDUFB4, PPP1R3B, CPD, PML, HCCS, INSIG1, SEPHS1, SCGB2A1, TAPBP, LMO7, RBBP6, RASGRP2, HBE1, TADA1, SERPINB8, GET4, MTPN, HECW2, ECH1, DCLRE1B, IDH1,
ATP10B, LTA4H, ATP6V0B, GPSM3, CARINH, IPMK, ARL6IP5, OXCT1, STEAP3, ELL, ACP6, SHB, NEDD1, SLC67A1, DNAAF1, UTP20, DMXL1, MUS81, ZDHHC13, CPNE5, ZKSCAN5, MINPP1, RPS11, NUP85, CNTRL,
HMX3, ATP1B3, ING4, TRUB2, SIGLEC6, ANKRD29, ZNF764, WDR45, STN1, ACAD10, TIGD6, MAP3K2, VMAC, MAFG, MTMR9, GAB3, APAF1, DLX1, TET1, WDCP, NCKAP1, AREG, RNF166, HIVEP1, RSBN1L,
MTHFD1L, HEMK1, ANKRD42, SPSB1, CMC2, WDR76, BICRA, PCBD2, RSPH9, ATXN7L3, DLD, ZNF611, HSBP1L1, ESD, MDFIC, FLYWCH1, LNP1, AHR, SPATA20, TNFAIP2, SLURP1, HINT3, MAVS, SYCP2L, YEATS4,
RAB6A, UQCC5, AP4E1, RPL7, AASDH, MMP24OS, SSR1, ANKRD36C, EMC1, ISCU, BTBD2, TACC2, CLIC4, ATF2, ZNF780A, MGAT5, DNAJA3, PPP1R14A, TMEM41A, BCL7B, SLC35G1, KNL1, SNRPA1, NEK7, MAP3K8,
ACSF3, NTAQ1, CLK1, CYP7B1, TMEM267, CHMP1A, TNIP1, TSC22D2, OGDHL, CD72, KIAA1671, YIPF3, NRIP1, LYSMD3, PDCD2, WHR1, ADGRG1, TRAPPC9, TBC1D13, SAE1, VEPH1, C5orf34, TMEM147, CCNJL, NOA1,
CD300H, RWDD2A, ZRSR2, PIM2, SCARB2, WASL, ZNF532, TUBB4A, INSR, RPAP1, FRG1, OR7G3, RESF1, SLC35B2, SPC25, RAI1, TRAPPC3, NAPRT, SLC37A2, PPP1R7, PCNX3, PSD, CD44, OCIAD1, SCFD2,
DNA2, GPR132, GNLY, CLDN12, LGI4, CHMP6, SLAIN2, CACNB4, YBX3, NOL8, GLDN, TCTN3, ASB6, EGR2, IQGAP1, SP4, TULP4, METTL13, RNF170, MYCBPAP, MRPL51, PIGA, ZNF701, COPS3, IZUMO4,
STXBP3, VWDE, ZNF425, AGTPBP1, TGFBRAP1, HNRNPH2, CASTOR3P, SPTB, POMK, KTI12, RUNX3, ADI1, CHMP1B, ITGB1, ZSWIM3, CDK7, ALG9, OLA1, CENPV, TOP3A, AKIP1, KRT80, L3MBTL4, TTLL9, TRAPPC1,
TBCA, YWHAQ, CSHL1, MOGS, HUWE1, RAD50, IFI30, ST6GAL1, ABCB8, SFTPC, DNAI4, FUT8, FADS1, MKNK2, KRTAP5-10, DDB1, CFAP99, PSMA2, SERP1, PRXL2A, MAGEA1, TCF12, ACADS, TNFSF9, ZFHX3,
ARV1, EBPL, MORN5, SMIM19, DBNL, MND1, BHLHE22, GARNL3, PPIA, STX2, BFSP1, MDH1B, BORCS6, ZNF25, DCTN2, ASNSD1, STAP1, LAMP2, YBEY, WDR77, KIF18B, NUP107, DAO, SEMA4C, ZNF628,
SLC25A53, ZNF669, ARPC1B, PRDM11, XBP1, H2AX, MRPL2, RPP21, PTTG1, RTN2, CSRNP2, F11R, TRMT10A, SLC4A9, IST1, ST7L, MYL9, PDCL, PLPP6, SKIL, MTNAP1, GEMIN6, ESYT1, NDUFS7, RBM4,
SEH1L, HLTF, SLC6A6, ZBTB11, UBA52, SYNPO2, TMED5, SRP54, DPAGT1, SEMA4D, OSBPL8, ZFPM2, PLEKHM2, SCAI, XRN1, LCP1, LDB1, NKRF, WDR12, ZNF487, NIPSNAP1, KXD1, CDC50A, CENPU, ABL1,
JADE2, CPLX3, APBB2, ZNF665, MARCHF7, PPP1R15A, DGAT1, TCP1, TFEB, HMGB3, GSTZ1, ELOB, TM2D3, DCAF11, TIMM17B, H2AZ2, LSS, PSKH1, MTFMT, SPACA5, MARK3, ASIC1, NLRP12, CYBA, TRIP12,
KRTAP2-4, GRK4, PRMT7, LPIN2, SPIRE2, HGS, MIMS1, CETN3, TMEM120B, SLC25A35, CRABP2, ABCC10, TASOR2, INPP5J, COPZ1, NACC1, CD2BP2, PRAME, RPL11, PIGB, FAM8A1, TSEN34, NUP37, ACP7, ABHD18,
TREX2, FAM222B, CCDC125, GDF11, PAPSS1, IGF2BP3, PUSL1, SLC25A45, CYB561A3, POC1B-GALNT4, ANGEL2, SPAG8, RANGAP1, RPL6, SLC25A3, POLR2L, TESC, H2AC12, DIS3L, ARSK, CCDC194, EIF2B5, ROMO1, B4GALT1, CYSTM1,
PDE11A, NEURL2, ZKSCAN2, SLC10A4, GPATCH11, PDE3B, NEBL, LRRC14B, MST1, SNCB, PAGR1, SRSF3, RAB28, RPL13A, KPNA6, CPT1B, FUNDC2, MXI1, RANBP10, NEIL3, EIF3L, PKN3, NLRP1, UBE2J1, RPS16,
KIF22, DAPP1, KCNK1, SYPL2, MCMBP, UBE4A, SLC45A4, PLEKHA1, MED25, KCNJ2, VPS54, SLC2A14, POU4F1, RGMA, TIMM50, IFI6, GPATCH1, TPX2, RAVER1, ZNF534, RB1, TLR1, MIB2, RPL36, ALKBH7,
OR51E1, ANXA5, FBXW5, RPL36A, ATF6B, NDUFB3, GLRX5, ASH1L, SP1, BCL2L13, LSM1, ZNF837, MORN1, GIN1, WSCD2, RPL10A, PNPLA1, ACTR3C, RIN3, MRPS28, SNRNP48, BTBD1, TMEM164, RAB7A, SRR,
CCSAP, TTC13, SCRT1, NUCB2, MANEAL, PLP2, D2HGDH, LIPT1, CENPN, AP1M1, IFT172, ERV3-1, SLMAP, YWHAH, PARP15, ZNRF1, KHDC4, LTAP1, SS18L2, SSU72, VPS29, CFAP221, ZNF165, ACTMAP, CEP95,
ADHFE1, PPP1R3D, TMEM256, UBQLN4, TAGLN2, RBM43, SCRIB, DDX52, ZC3H7A, CCDC34, TUBGCP2, TBCC, GYPC, PHLDA2, FAR2, FKBPL, DIDO1, PCNX1, DDOST, NFKBIZ, RAB33A, UQCR11, SHANK1, ZNF20, ECE1,
RBM48, LYPLA2, GTF3C4, ADGRD1, ZNF367, LGALS3BP, FANK1, LYRM7, MAN1C1, XRN2, GK, BMI1, NDUFC1, TRAPPC8, BAP18, RRAGA, XAB2, METAP2, DUS2, NT5M, NARS1, IL10RA, SMC4, DCAF16, ATAT1,
ZNF37A, COPG2, MCMDC2, PHF23, CCDC59, ARHGEF3, SLIRP, STIMATE, DPP7, PBX4, SLC2A1, RPL31, PLAGL2, SLC30A9, FURIN, ZNF839, LPIN1, PTGES3L, JMJD6, RAB14, RAB34, PCMTD2, BNC2, PSMD3, SLX9,
ACO2, NOL6, BBIP1, OGG1, TBXA2R, RASSF1, FLOT2, MTHFS, ZDHHC20, RPS2, SLC38A2, SPN, METTL2A, COXFA4L3, FASTKD1, PSMD10, HSPA4, RPP14, DNM1, NNMT, DOK1, ZNF695, DDX42, CABLES1, ARHGAP30,
KHDC1, UBN2, GLYR1, PAX5, PGLS, CELSR3, CCDC66, ABHD14B, TAFAZZIN, MMP17, LIPT2, COQ9, TTYH2, PAFAH2, RARA, TOX4, VASN, C21orf91, DGKG, PRKAR2A, CYP51A1, PIK3CD, PLXNB2, KCTD11, HBM,
RMC1, PGBD5, HNRNPK, CORO2A, FAM43A, ZDHHC24, ARHGEF1, NKAIN4, ARMC1, SLC25A42, TRGV8, TNS2, TCTA, DYNLT5, MEF2B, UBE2G1, PABIR3, PGD, JMJD1C, DDX39B, CDK2AP2, NTAN1, C5orf47, BCAR3, ZMIZ2,
PMS1, RAD54L, TOMM20L, ANKRD16, USP7, AGPAT3, MBTPS1, NIPSNAP3B, POU6F2, PSMA6, TAOK3, ZAR1L, SEPTIN6, SF3B6, CHRNA6, SNPH, MINDY2, PIBF1, FAM120AOS, SMIM15, OBSCN-AS1, ITGB1BP1, CD8A, BCHE, ARPC5,
CEACAM21, RBFA, DENND6A, DPH6, PMAIP1, NRROS, HOXC10, PANK2, CYREN, UPP2, RNF114, MYEF2, LSM7, CCNG2, CTDSPL2, AKAP8, RSAD2, APOC2, GPS1, TM7SF2, SCO1, SLC26A1, POLR3K, PYY, HAT1,
ARMCX6, PRR14L, LZTS2, YTHDF3, ZNF404, SMIM10, FMC1, PRDM5, RNF141, RNF213, TBCD, BANF1, SUPT5H, MSMP, COA1, GGACT, LPCAT4, SLC7A8, SFXN2, PCBP4, UTP14A, ASS1, PIGX, ZNF606, MR1,
UGGT1, DKKL1, U2SURP, ZBED3, RPP25, ADD3, DOT1L, POLN, RFC2, DGCR8, MRPS17, EXOC6B, FRS3, MFSD6, VEZT, DDX23, H2AC6, ATMIN, CCDC9, SUMF1, SRGN, GTPBP3, LRTOMT, MRPS26, SAMTOR,
CCP110, ESRP2, ELL2, COL6A5, CYP4F12, TEX14, THAP1, PCDH9, RBCK1, KYAT1, RBL1, MSL1, LSM14B, QPCTL, CCPG1, TANK, TICAM2, ZNF322, CUX1, EIF6, PARP2, DNAAF10, SESTD1, TMOD2, PPP1R35,
FAM199X, STRN, GAREM2, LMF2, UPF1, FPR3, MRPL49, RPL23, TPRA1, PEAR1, ITSN2, ATP5MC3, CFAP61, SLC17A7, FBXO5, RILPL2, MROH5, ERO1A, DNM2, ZNF589, ORC4, TNF, PDPK1, SRRM2, KDM4A,
DTX1, SMARCC1, GFRA1, DDX51, KRT10, SLC11A2, SLC43A1, JPH2, TBX18, KBTBD3, HK3, PMF1, CCDC85C, NOP53, CHCHD3, TELO2, ZBTB18, SCARB1, GALNT18, ARPC5L, G3BP1, RNFT1, CDC42BPG, MBLAC1, PAXX,
MRPL15, MIF, MEF2D, PPP1R11, PSMG4, GH1, NABP1, NUP42, TMBIM4, EPS15, EYA3, IFT122, ZNF35, PKD2L2, IKZF5, PPA2, FSBP, RBM10, FOXH1, RIPOR1, PRRG2, GRIK5, TMEM38A, FDPS, GLB1L,
RYBP, PKHD1L1, SIRT6, DEMA1, EID2, SP100, CLUL1, PHF12, ATG4A, GGT7, CD226, VPS45, FBXO36, RPS12, TRAJ52, UBE2M, ADIPOR2, ZFAND2A, EIF3B, WAS, AP1G2, BKGD, GLUL, SMIM13, NUP98,
TRPC7, LMTK3, PHF1, RBIS, MRM3, SFR1, TNKS, SLC30A3, TMEM65, MOB1A, NME2, KCTD6, ATP9B, SOCS5, APPL1, CD80, TTC14, NBPF15, DAW1, PANK3, AGO3, TSPAN10, XRCC6, CCDC181, GOLIM4,
UVRAG, CALM1, ABHD14A-ACY1, TTYH3, UBE2V1, AKR1A1, IDH3B, C1orf232, COG5, IBTK, PRMT5, EXT1, LRP10, NXPH4, MTF2, KLHDC10, FEM1C, CPLX1, ZNF106, APIP, GRAMD2B, ATAD2B, EIF2AK2, MAPKAPK3, KLHDC9,
PREPL, CBFB, EEPD1, ESCO2, CEP89, SCIMP, WDR46, DSCC1, AATF, PHB2, THOP1, SLC30A1, PCNT, DCAF10, ZNF75D, TBC1D24, FAM219B, SLCO3A1, DERL1, TNFSF13B, TMX3, CETN2, NEK9, MDK, PPT1,
IFIT3, TEDC1, RUVBL1, CCDC97, ZBTB3, CTCFL, ATXN1L, STAT5B, CXorf58, SYT2, ZNF608, TMEM214, C9orf72, MCEE, CCND3, PROSER1, AGBL2, TNFRSF19, UBAC1, CD320, ATP1A3, NFATC3, RBM25, GID4, GTF3C6,
TTLL7, ZNF587B, EMILIN1, PRKCB, TNFRSF18, TMEM94, ANKHD1-EIF4EBP3, ATF6, CFL2, PKN2, AGBL5, SCD, PLPPR3, H1-2, MTERF1, TXNRD2, ELK3, ZBTB41, CLMB, GARIN2, BACH2, RELT, RASSF4, ZBED4, ARID5A,
IFFO1, SERTAD2, KLHDC8B, CPN2, PAH, ADORA2B, GABRE, PIK3IP1, SFT2D1, MED11, ELK4, COG2, ARHGEF11, ZNF619, RAPGEF3, FAM89A, PSMC2, RAD51C, RGS5, ZNF615, FBXL9P, GLIPR1L2, ZSCAN26, TAF2, EPB41L4B,
TRPM1, NRF1, GPSM2, NLRP3, FMNL1, ZNF440, AFG1L, C9orf43, ZNF177, RGS12, MEMO1, RPS19BP1, SFI1, BIRC3, UAP1L1, ERBIN, RABGGTB, ANKRD9, CFAP206, ZNF410, MBD3L1, USP51, DDX55, TBP, MAP6D1,
PHIP, ZNF550, HSPA9, SAP18, PROSER3, CLCN2, AGFG2, ARHGAP9, GTF3C1, NXT1, PTGER4, CRELD1, FAM3A, EOGT, TOR1AIP2, AMFR, CNNM3, BAD, GADD45A, ERGIC1, HOXB7, TRNT1, PLCG2, SAMD8, HACE1,
NOL7, RASSF7, RHOQ, ZNF419, MYO9A, PPIP5K2, FASTKD3, POR, TP53RK, NDRG4, ATG16L2, SUGT1, MEGF9, PHKG2, ZFP91, KLHL7, PPP5D1P, NKG7, GABRQ, SH3BGR, RNFT2, RWDD3, SFT2D2, PYCR1, CCDC134,
FAM217B, CYRIB, GALNT4, POLD4, CCNL2, POPDC2, ARL5C, CARHSP1, PSMB8, ZNF441, PRDM1, POU2AF1, RPUSD2, MC5R, CCDC42, FGGY, ZNF207, MTX2, ISL2, RPRD1B, SUSD3, OSR2, PYURF, LCOR, DCAF7,
CDK16, SCN5A, RAB3IP, PLEC, FANCI, CCDC171, RNF8, EFTUD2, IDNK, TERF2IP, INKA1, FOXA3, DSE, SOS2, TRAK1, P2RX1, ZNF184, CDC7, BCL9L, TMEM53, CDCP2, NUSAP1, ZFP62, RAC1, OAT,
PTK2B, PRKAB2, ACSL6, ARL6IP4, HHEX, DOP1A, ZNF132, TRIAP1, GMFG, LAMTOR4, CRIPAK, IER2, SP7, DFFA, PLEKHA8, DNAH7, KLHL36, RAB5A, CENPK, ZNF319, MRPS18A, ATL2, PICALM, DGAT2, WSB1,
KCNQ5, NANS, QRSL1, HDAC11, NIT2, DUSP4, HSPE1, FLAD1, STK35, LMAN2L, DNAJB1, DAPK1, RNMT, SLC38A5, CEP19, KLF4, NMRAL1, SQLE, ASCC1, NPW, YBX2, LRRC37A3, LRP12, AIP, RELN,
BLM, SPG11, HMOX1, TBC1D2B, PAM, NLE1, RBM47, CHMP3, LAMTOR3, MAP7D1, CCT8, SNAPC4, CLN3, CYLD, TMEM102, NUP50, MYBPC2, DDI2, IMPA2, GLYCTK, MAGOH, ZC3H10, ASNS, CLEC2D, DHX36,
SERPINE2, PIGY, YES1, ALKBH1, CCND1, HECTD3, BTF3, RNF41, RHEX, MT1G, MAP2K1, ZFYVE26, RDH10, NHSL1, REEP6, NADK2, UCK1, SLC75A1, ZBTB32, ACTR1B, MAP2K5, SLC3A2, TMEM265, KATNB1, GRHL2,
IKBKB, ATP6V0D1, ALDH3A2, ABHD2, RAB30, TAOK2, STARD4, ZKSCAN8, ZCWPW2, DYNLT2, CATSPERD, CANT1, COL23A1, EXOC1, GRK2, MRPL52, CS, ZNF501, SMIM22, TOR1AIP1, STK33, ANAPC15, PDP1, HAUS5, PTPMT1,
POMT1, LSP1, ZNF518B, MAFK, NHLRC3, USP22, USF2, NDUFB6, MRPL38, TMEM106B, SLC25A33, SDF2L1, PEBP1, SMARCD3, RANBP6, PSTK, DUS3L, WDR54, KHNYN, SLC25A1, EMC6, LYRM4, HK2, MRPS14, GABARAPL1,
FADS2, KIF5A, ZNF462, TRPC4AP, IGLV3-19, SHBG, ZSWIM1, PBRM1, EEF2, ALDH1B1, CDHR3, ADGRF3, BNIP1, SETDB2, IGF1R, PATL2, SLC36A1, USP33, AVL9, WNT11, PNMA2, STK10, PNPLA3, KAT8, G0S2,
TLCD5, PLOD1, TSN, SURF1, CIMAP1C, PTCD1, ARGLU1, MEAF6, TMEM179B, SLC30A4, PPP1CB, PPIE, KLHL6, PER3, MAP1A, ZNF621, IPPK, TIMM10B, ACAA2, ZNF687, TVP23C, PCDH1, RNF145, TINAGL1, NAT16,
TMEM126A, ZSCAN10, PAQR4, SLC38A12, NCOR2, FAAP24, GNG7, STAU1, CALY, MACROH2A1, ANKS6, EPOR, SBNO1, RPL17, KIF16B, ACD, MGLL, MIEN1, NDE1, ZNF672, PPP1R15B, PSCA, EBF2, MBD4, GCAT,
RNF43, DNER, ATF3, NUCLEOLIN, TTLL11, MLH3, SPMIP11, SRRT, UCN2, EEF2K, ANKLE2, TMEM70, VTI1B, RPS10-NUDT3, YDJC, ATP13A2, KCNK10, MAPK7, TMEM63A, POU2F2, ARHGAP11B, EHF, PDE6D, SENP3-EIF4A1, TPRX1,
ZNF354A, ZNF865, FAM149B1, ACTL10, SCLY, NUDT22, SLC38A8, KYAT3, STAR, LTBP2, INVS, RRP12, GTF2IRD2B, NOP2, RAD52, NDUFB7, SIRT3, ATG7, UBXN1, CAMSAP1, SUB1, ZNF260, BTBD3, RAB21, H2AC21,
SAR1A, FBXO7, LSM14A, LDLR, ZNF286A, HDDC2, NT5DC2, B3GNT7, IMPA1, DUSP22, ITPK1, APOE, MTO1, TTBK2, TRAV40, CDC27, TBCCD1, ZNF266, RPL18A, AP4M1, LRRC47, ARVCF, SORT1, MED9, SAC3D1,
GPT2, PABPN1, CHRNB2, PIGG, AAMP, KIDINS220, SLC39A13, GNAT2, AFMID, LIM2, ANAPC10, FNTA, DEAF1, ORC6, PSMG1, NR4A3, MRPS21, GTF3C5, GPBP1L1, RNF220, PAK2, BAG5, ZNF641, COG8, SLC10A7,
BCL7C, TBKBP1, LDLRAD4, HBA1, AP3M2, CPSF3, CCNG1, CCT2, GPC6, SLC25A39, WRAP53, AZU1, RUFY3, TNPO2, MED13L, COPS9, RFXAP, SCN4A, TRGJP, TRIM58, NDST2, HPS4, MAT2A, NSD3, ANKRD50,
CA8, SMCHD1, MOB1B, JAG1, MPND, POLE2, MATR3, TSPAN3, RNF157, CNKSR3, ANKRD33, HSPG2, TMEM114, TSPOAP1, TBC1D8, KMT5C, TMEM198, ZNF189, RPAP2, GPR148, RXRA, TPP2, PTCD2, NES, ZFP14,
C2, SARM1, CAMSAP2, C18orf54, DENND1B, HSPA4L, KIF13B, URGCP, ORC2, HNRNPH3, RPL35, HEXB, RIC8A, ZKSCAN3, RBM15B, PSMB1, TICRR, GDPD5, SLC35A2, GPR161, PM20D2, COPG1, ASPNAT, TMEM221, NPRL2,
DMGDH, LSMEM1, ZNF703, ZNF474, FGF13, CREB3L2, CFAP69, CPNE8, TMEM185B, SACK1G, CCL3, SYMPK, PTGDR2, SPTBN4, GNPDA1, TRAF3IP3, RUSF1, ZBTB40, ZDHHC12, ELMOD3, PRRC2B, ZMYND19, ERI2, WDR36, KCNG3,
ZDHHC18, CSNK1A1, FBXL4, SEPTIN5, ISLR2, POC1B, ZNF574, ANKZF1, LTBP1, FAM120A, NME1, KRTAP2-3, MPV17L, SPATA2, ARHGAP12, TFCP2, OCA2, PPP4R3B, SLC27A4, AARS2, DDX11, RAB5B, C9orf85, CPT1C, RPL12,
TOR1A, STK32C, IMP4, DAGLB, TMEM127, TP53INP2, ARID1A, KLHL11, GTPBP2, CAMTA1, CCDC138, EIF5B, MGAT3, ZFP36L1, EEF1AKMT4-ECE2, FHDC1, TMEM72, ADNP, PPIL1, GRHPR, ALKBH5, NFE2L1, FLI1, ACVR2A, SMARCC2,
ZNF808, R3HCC1L, IL12RB1, UNC45A, TRIP13, ENGASE, ULBP2, PCDH12, KIF2C, LRRC41, MRPL3, CDKN2A, XRCC1, BMP7, CALM3, KIAA0586, ADCK1, HMGCL, COMTD1, NPRL3, CST11, WHAMM, PORCN, RPS6, LYSMD1,
KRT77, ST6GALNAC1, SV2B, CRY2, DEGS1, TASOR, COMMD3, SLC33A1, MCM7, RHAG, RANBP9, UBE2QL1, METAP1, AGL, KDM4B, YPEL5, H2AC7, FOXP4, CENPP, COA7, GEN1, ZWILCH, EGLN1, BICRAL, ETF1,
PLBD1, SLC37A1, IRF8, IL32, BCL2L11, SHPK, MACO1, MED30, FBXO32, CFAP43, FXN, HDAC3, ADGRB3, UBXN2A, PRIMPOL, NXNL2, SMPD4, TAF1, GUCY2D, MED28, NPHP1, MMADHC, P3H1, HDC, ITGAM,
DNAAF19, DLEU1, COX7A2L, VCF2, FXR1, LRRC63, IQANK1, TIMM13, ZNF559, NPEPL1, SMIM20, PKIA, TPRN, PLSCR3, MIR1915HG, RUFY1, SLC6A8, MTFR2, PDCD10, IL16, ZNF140, PDCD11, MAGEF1, MCRIP2, DBP
